N-Glycan biosynthesis
Drosophila melanogaster, FlyEnrichr library KEGG 2019

Set type: genes taking part in a curated pathway

Genes (38):
- Alg1 (ALG1, chitobiosyldiphosphodolichol beta-mannosyltransferase)
- Alg10 (ALG10 alpha-1,2-glucosyltransferase)
- Alg11 (ALG11, alpha-1,2-mannosyltransferase)
- Alg12 (Alg12 alpha-1,6-mannosyltransferase)
- Alg13 (Alg13 UDP-N-acetylglucosaminyltransferase subunit)
- Alg14 (ALG14, UDP-N-acetylglucosaminyltransferase subunit)
- Alg2 (ALG2, alpha-1,3/1,6-mannosyltransferase)
- Alg3 (ALG3, alpha-1,3- mannosyltransferase)
- Alg7 (Alg7 dolichyl-phosphate N-acetylglucosaminephosphotransferase)
- Alg9 (ALG9, alpha-1,2-mannosyltransferase)
- alpha-Man-Ia (alpha-Mannosidase class I a)
- alpha-Man-Ib (alpha-Mannosidase class I b)
- alpha-Man-Ic (alpha-Mannosidase class I c)
- alpha-Man-IIa (alpha-Mannosidase class II a)
- CG33303 (uncharacterized protein)
- CG7840 (uncharacterized protein)
- Dad1 (Defender against apoptotic cell death 1)
- Dolk (Dolichol kinase)
- Dpm1 (Dolichyl-phosphate mannosyltransferase subunit 1)
- Dpm2 (Dolichyl-phosphate mannosyltransferase subunit 2)
- Dpm3 (Dolichyl-phosphate mannosyltransferase subunit 3)
- FucT6 (alpha1,6-fucosyltransferase)
- GCS1 (Glucosidase 1)
- GCS2alpha (Glucosidase 2 alpha subunit)
- gny (garnysstan)
- Mgat1 (Mannosyl (alpha-1,3-)-glycoprotein beta-1,2-N-acetylglucosaminyltransferase)
- Mgat2 (Mannosyl (alpha-1,6-)-glycoprotein beta-1,2-N-acetylglucosaminyltransferase)
- Mgat3 (beta-1,4-mannosyl-glycoprotein 4-beta-N-acetylglucosaminyltransferase)
- Mgat4a (alpha-1,3-mannosyl-glycoprotein 4-beta-N-acetylglucosaminyltransferase a)
- Mgat4b (alpha-1,3-mannosyl-glycoprotein 4-beta-N-acetylglucosaminyltransferase b)
- Ost48 (Oligosaccharyltransferase 48kD subunit)
- OstDelta (Oligosaccharide transferase Delta subunit)
- Ostgamma (Oligosaccharide transferase gamma subunit)
- SiaT (Sialyltransferase)
- Stt3A (Catalytic subunit 3A of the oligosaccharyltransferase complex)
- Stt3B (Catalytic subunit 3B of the oligosaccharyltransferase complex)
- wol (wollknaeuel)
- xit (xiantuan)
